Organism: Saccharomyces cerevisiae S288C
Source: Gene Ontology annotations
Aspect: biological process
Evidence codes: IDA direct assay; IGI genetic interaction; IMP mutant phenotype

Genes annotated directly (4):
- MRC1 (chromatin-modulating protein MRC1): involved in, IMP (part of cellular response to osmotic stress) PMID:23178807
- SFH1 (Sfh1p): involved in, IGI with RSC3 PMID:17542652
- HOG1 (mitogen-activated protein kinase HOG1): involved in, IDA (part of cellular response to osmotic stress) PMID:23178807
- RSC3 (Rsc3p): involved in, IGI with SFH1 PMID:17542652

Further genes annotated to more specific terms (8):
- SLD3 (Sld3p)
- SLD2 (Sld2p)
- CDC28 (cyclin-dependent serine/threonine-protein kinase CDC28)
- FKH1 (forkhead family transcription factor FKH1)
- DBF4 (protein serine/threonine kinase activating protein DBF4)
- RIF1 (DNA-binding protein RIF1)
- DPB11 (protein kinase activating protein DPB11)
- FKH2 (forkhead family transcription factor FKH2)

GO term: regulation of nuclear cell cycle DNA replication
Any process that modulates the frequency, rate or extent of The DNA-dependent DNA replication that occurs in the nucleus of eukaryotic organisms as part of the cell cycle.
Identifier: GO:0033262
Synonyms: regulation of DNA replication involved in S phase; regulation of DNA replication involved in S-phase
Parent terms: is a regulation of cell cycle process; is a regulation of DNA-templated DNA replication
Regulates: regulates nuclear DNA replication
Child terms with annotated genes: positive regulation of nuclear cell cycle DNA replication (4); negative regulation of nuclear cell cycle DNA replication (1); regulation of mitotic cell cycle DNA replication (7)
